# increased histone H3-K9 trimethylation at heterochromatin island during vegetative growth

Organism: Schizosaccharomyces pombe
Source: PomBase single-locus phenotype annotations

A cellular process phenotype observed in the vegetative growth phase of the life cycle in which the trimethylation of lysine at position 9 of histone H3 in one or more heterochromatin islands occurs to a greater extent than normal.

Genes whose perturbation gives this phenotype (1):
- raf1 (CLRC ubiquitin ligase complex WD repeat subunit Raf1/Dos1): raf1+ (wild_type, Overexpression, Chromatin immunoprecipitation experiment) PMID:41501458

Identifier: FYPO:0008327
Parent terms: is a increased histone H3-K9 trimethylation during vegetative growth
